Organism: Homo sapiens
Source: miEAA, miRTarBase mature

microRNAs (105):
hsa-let-7b-5p, hsa-miR-101-3p, hsa-miR-1245b-3p, hsa-miR-1249-5p, hsa-miR-1257, hsa-miR-130a-3p, hsa-miR-130b-3p, hsa-miR-1321, hsa-miR-1343-5p, hsa-miR-136-5p, hsa-miR-1468-3p, hsa-miR-148a-3p, hsa-miR-148b-3p, hsa-miR-152-3p, hsa-miR-155-5p, hsa-miR-16-2-3p, hsa-miR-188-3p, hsa-miR-195-3p, hsa-miR-19a-3p, hsa-miR-19b-3p, hsa-miR-218-5p, hsa-miR-301a-3p, hsa-miR-301b-3p, hsa-miR-30a-5p, hsa-miR-30b-5p,
hsa-miR-30c-5p, hsa-miR-30d-5p, hsa-miR-30e-5p, hsa-miR-3190-3p, hsa-miR-3613-3p, hsa-miR-3664-3p, hsa-miR-3666, hsa-miR-3670, hsa-miR-3672, hsa-miR-376c-3p, hsa-miR-3934-3p, hsa-miR-421, hsa-miR-423-5p, hsa-miR-4295, hsa-miR-4300, hsa-miR-4330, hsa-miR-4433a-3p, hsa-miR-4453, hsa-miR-4491, hsa-miR-4510, hsa-miR-4519, hsa-miR-4538, hsa-miR-454-3p, hsa-miR-4635, hsa-miR-4657,
hsa-miR-4733-5p, hsa-miR-4739, hsa-miR-4756-5p, hsa-miR-4768-3p, hsa-miR-4786-5p, hsa-miR-4790-3p, hsa-miR-4794, hsa-miR-4795-5p, hsa-miR-4802-5p, hsa-miR-493-3p, hsa-miR-5003-3p, hsa-miR-505-3p, hsa-miR-539-5p, hsa-miR-544b, hsa-miR-548aj-5p, hsa-miR-548f-5p, hsa-miR-548g-5p, hsa-miR-548x-5p, hsa-miR-551b-5p, hsa-miR-5591-5p, hsa-miR-577, hsa-miR-6081, hsa-miR-6126, hsa-miR-6127, hsa-miR-6129,
hsa-miR-6130, hsa-miR-6133, hsa-miR-6515-5p, hsa-miR-664a-5p, hsa-miR-6726-5p, hsa-miR-676-5p, hsa-miR-6771-3p, hsa-miR-6783-5p, hsa-miR-6797-5p, hsa-miR-6799-5p, hsa-miR-6824-5p, hsa-miR-6833-5p, hsa-miR-6849-3p, hsa-miR-6854-5p, hsa-miR-6864-3p, hsa-miR-6864-5p, hsa-miR-6894-5p, hsa-miR-7154-3p, hsa-miR-7159-5p, hsa-miR-7162-3p, hsa-miR-765, hsa-miR-766-5p, hsa-miR-769-5p, hsa-miR-7847-3p, hsa-miR-877-3p,
hsa-miR-888-5p, hsa-miR-920, hsa-miR-939-5p, hsa-miR-942-5p, hsa-miR-98-5p

microRNA set: UBE2D3
